Organism: Arabidopsis thaliana
Source: Gene Ontology annotations
Aspect: biological process
Evidence codes: IMP mutant phenotype

Genes annotated directly (1):
- GLX2-1 (glyoxalase 2-1): acts upstream of or within, IMP PMID:24760003

Further genes annotated to more specific terms (33):
GLR3.5, FBS1, GLR2.9, GLR2.4, GLR2.2, WRKY20, MEKK1, RAPTOR2, MPK6, GLR2.5, PTR3, WRKY19, GLR1.1, GLR2, RAPTOR1, GLR1.4, GLR3.6, MKP1, GLR2.6, GLR2.1, GLR1.3, ATGLR1.2, GLUR2, MEKK3, GLR5,
MAPKKK9, GLR3.3, GLR2.8, GLR3.4, MPK3, GLR2.7, GLR2.3, RAB18

GO term: response to amino acid
Any process that results in a change in state or activity of a cell or an organism (in terms of movement, secretion, enzyme production, gene expression, etc.) as a result of an amino acid stimulus. An amino acid is a carboxylic acids containing one or more amino groups.
Identifier: GO:0043200
Synonyms: response to amino acid stimulus
Parent terms: is a response to acid chemical
Child terms with annotated genes: response to 1-aminocyclopropane-1-carboxylic acid (3); response to L-leucine (1); cellular response to amino acid stimulus (22); response to histidine (1); response to phenylalanine (1); response to L-glutamate (7)
